Organism: Homo sapiens
Source: miEAA, miRWalk GO mature

microRNAs (1):
- hsa-miR-335-5p

microRNA set: GO0042806 fucose binding
